Set: Abnormal Ectoplacental Cone Morphology MP:0005032
Species: Mus musculus
Database: Enrichr library MGI Mammalian Phenotype Level 4 2024
Set type: genes associated with a phenotype
Resource: http://www.informatics.jax.org/

Genes (16):
Atad3a, Aurkb, Cripto, Cxxc1, Dhx9, Dnmt3l, Erf, Ets2, Fbxl5, Hemk2, Lama1, Ptbp1, Rangap1, Smad2, Terf1, Tsix
